Organism: Rattus norvegicus (genes given as human orthologs)
Source: Harmonizome dataset MoTrPAC Rat Endurance Exercise Training
Set type: tissue sample
Association: gene-tissue sample association by differential expression of gene across tissue samples
Measurement: gene expression by RNA-seq

High expression (70):
- HSPB6 (heat shock protein family B (small) member 6)
- MGST3 (microsomal glutathione S-transferase 3)
- LGI3 (leucine rich repeat LGI family member 3)
- CKMT2 (creatine kinase, mitochondrial 2)
- MB (myoglobin)
- PRDX2 (peroxiredoxin 2)
- VCL (vinculin)
- NUDT8 (nudix hydrolase 8)
- BOLA3 (bolA family member 3)
- ART5 (ADP-ribosyltransferase 5)
- UQCRQ (ubiquinol-cytochrome c reductase complex III subunit VII)
- GPD1L (glycerol-3-phosphate dehydrogenase 1 like)
- PAQR4 (progestin and adipoQ receptor family member 4)
- ST3GAL5 (ST3 beta-galactoside alpha-2,3-sialyltransferase 5)
- TM6SF1 (transmembrane 6 superfamily member 1)
- MAP7D2 (MAP7 domain containing 2)
- GOT1 (glutamic-oxaloacetic transaminase 1)
- NDUFA2 (NADH:ubiquinone oxidoreductase subunit A2)
- ACTN2 (actinin alpha 2)
- SMPX (small muscle protein X-linked)
- GBE1 (1,4-alpha-glucan branching enzyme 1)
- GABRR1 (gamma-aminobutyric acid type A receptor subunit rho1)
- PADI2 (peptidyl arginine deiminase 2)
- GOT2 (glutamic-oxaloacetic transaminase 2)
- ATP5MC1 (ATP synthase membrane subunit c locus 1)
- KCNN3 (potassium calcium-activated channel subfamily N member 3)
- TSPO (translocator protein)
- MYH9 (myosin heavy chain 9)
- PARP3 (poly(ADP-ribose) polymerase family member 3)
- NDUFB9 (NADH:ubiquinone oxidoreductase subunit B9)
- SDHB (succinate dehydrogenase complex iron sulfur subunit B)
- ADAMTSL5 (ADAMTS like 5)
- MRPL40 (mitochondrial ribosomal protein L40)
- ATP1B1 (ATPase Na+/K+ transporting subunit beta 1)
- SC5D (sterol-C5-desaturase)
- NDUFA6 (NADH:ubiquinone oxidoreductase subunit A6)
- NDUFB10 (NADH:ubiquinone oxidoreductase subunit B10)
- VEGFB (vascular endothelial growth factor B)
- PITX3 (paired like homeodomain 3)
- MRPL12 (mitochondrial ribosomal protein L12)
- COX6B1 (cytochrome c oxidase subunit 6B1)
- EFR3B (EFR3 homolog B)
- CCDC9B (coiled-coil domain containing 9B)
- MCEE (methylmalonyl-CoA epimerase)
- GPR88 (G protein-coupled receptor 88)
- MTCO2P12 (MT-CO2 pseudogene 12)
- PPIP5K1 (diphosphoinositol pentakisphosphate kinase 1)
- IMPA2 (inositol monophosphatase 2)
- NDUFA12 (NADH:ubiquinone oxidoreductase subunit A12)
- MRPL57 (mitochondrial ribosomal protein L57)
- ART1 (ADP-ribosyltransferase 1)
- DNAJC15 (DnaJ heat shock protein family (Hsp40) member C15)
- TMEM120A (transmembrane protein 120A)
- TMEM126A (transmembrane protein 126A)
- DGLUCY (D-glutamate cyclase)
- CITED4 (Cbp/p300 interacting transactivator with ED-rich tail 4)
- NDUFS4 (NADH:ubiquinone oxidoreductase subunit S4)
- ATP5MC3 (ATP synthase membrane subunit c locus 3)
- BCKDK (branched chain keto acid dehydrogenase kinase)
- ISCU (iron-sulfur cluster assembly enzyme)
- NUDT13 (nudix hydrolase 13)
- CHCHD3 (coiled-coil-helix-coiled-coil-helix domain containing 3)
- FNDC5 (fibronectin type III domain containing 5)
- COX8BP (cytochrome c oxidase subunit 8B, pseudogene)
- ATP5PO (ATP synthase peripheral stalk subunit OSCP)
- FHL1 (four and a half LIM domains 1)
- PRDX5 (peroxiredoxin 5)
- LAMB3 (laminin subunit beta 3)
- MDH1 (malate dehydrogenase 1)
- ADAMTSL4 (ADAMTS like 4)

Low expression (29):
- ALDH2 (aldehyde dehydrogenase 2 family member)
- BCAT2 (branched chain amino acid transaminase 2)
- DUSP1 (dual specificity phosphatase 1)
- ADHFE1 (alcohol dehydrogenase iron containing 1)
- FOS (Fos proto-oncogene, AP-1 transcription factor subunit)
- PRKAG3 (protein kinase AMP-activated non-catalytic subunit gamma 3)
- PER2 (period circadian regulator 2)
- MLEC (malectin)
- PIK3CD (phosphatidylinositol-4,5-bisphosphate 3-kinase catalytic subunit delta)
- GSTM2 (glutathione S-transferase mu 2)
- CHD7 (chromodomain helicase DNA binding protein 7)
- PSAP (prosaposin)
- CALM2 (calmodulin 2)
- SH2B2 (SH2B adaptor protein 2)
- HSP90B1 (heat shock protein 90 beta family member 1)
- P4HA1 (prolyl 4-hydroxylase subunit alpha 1)
- HNRNPUL2 (heterogeneous nuclear ribonucleoprotein U like 2)
- CLU (clusterin)
- EXOC4 (exocyst complex component 4)
- KHSRP (KH-type splicing regulatory protein)
- OLFML2A (olfactomedin like 2A)
- TTC7A (tetratricopeptide repeat domain 7A)
- PRSS46P (serine protease 46, pseudogene)
- SMARCC1 (SWI/SNF related BAF chromatin remodeling complex subunit C1)
- PGM2L1 (phosphoglucomutase 2 like 1)
- CPA1 (carboxypeptidase A1)
- GLUL (glutamate-ammonia ligase)
- HSPA5 (heat shock protein family A (Hsp70) member 5)
- PRPF6 (pre-mRNA processing factor 6)

Set: t56-vastus-lateralis_female_8w
rat tissue sample identified by [tissue]_[sex]_[age in weeks] (Molecular Transducers of Physical Activity Consortium)
